Organism: Mus musculus
Source: miEAA, miRPathDB WikiPathways mature

microRNAs (1):
mmu-miR-1905

microRNA set: Complement and Coagulation Cascades
